Organism: Mus musculus
Source: MSigDB 2026.2.Mm, Mammalian Phenotype Ontology

Members (5):
Gria2, Grin2a, Mcoln3, Parp6, Prrt2

Gene set: MP_JUMPY
marked by fitful, jerky movements
Exact source: MP:0001401
